Relations of Homo sapiens FSTL1 in MSigDB transcription factor motif sets, through Pathway Commons

FSTL1 has its expression controlled by CEBPA; ESRRA; ETS2; FOXA1; FOXC1; FOXD3; FOXF2; FOXJ1; FOXJ2; FOXM1; FOXO1; FOXO4; FOXQ1; JUN; NKX2-1; NR1H4; PAX2; POU6F1; SOX5; STAT5A; TEAD1; ZIC2; ZIC3.